Organism: Aspergillus nidulans FGSC A4
Source: Gene Ontology annotations
Aspect: biological process
Evidence codes: IBA biological aspect of ancestor; IEA electronic annotation

Genes annotated directly (5):
- ANIA_08933 (uncharacterized protein): involved in, IBA; IEA
- ANIA_10552: involved in, IBA
- ANIA_00868: involved in, IBA; IEA
- ANIA_01834 (uncharacterized protein): involved in, IBA
- ANIA_11027 (uncharacterized protein): involved in, IBA; IEA

Further genes annotated to more specific terms (18):
AN4914, ANIA_02436, ANIA_02762, ANIA_05162, ANIA_05348, ANIA_06126, ANIA_06432, ANIA_06708, ANIA_07000, ANIA_09403, ANIA_10883, erg12, erg13, erg8, faa4, facA, mvd1, pdx1

GO term: acyl-CoA metabolic process
The chemical reactions and pathways involving acyl-CoA, any derivative of coenzyme A in which the sulfhydryl group is in thiolester linkage with an acyl group.
Identifier: GO:0006637
Synonyms: acyl-CoA metabolism
Parent terms: is a nucleoside phosphate metabolic process; is a sulfur compound metabolic process; is a purine-containing compound metabolic process
Child terms with annotated genes: acetyl-CoA metabolic process (11); succinyl-CoA metabolic process (1); fatty-acyl-CoA metabolic process (4); L-methylmalonyl-CoA metabolic process (1); acyl-CoA biosynthetic process (9); malonyl-CoA metabolic process (1)
